Organism: Escherichia coli K-12
Source: Gene Ontology annotations
Aspect: molecular function
Evidence codes: IEA electronic annotation

Genes annotated directly (1):
- rpoB (RNA polymerase subunit beta): enables, IEA

GO term: ribonucleoside binding
Binding to a ribonucleoside, a compound consisting of a purine or pyrimidine nitrogenous base linked to ribose.
Identifier: GO:0032549
Parent terms: is a nucleoside binding
